Organism: Mus musculus
Source: miEAA, GO Annotations indirect mature

microRNAs (3):
mmu-miR-145b mmu-miR-200b-3p mmu-miR-124-3p

microRNA set: regulation of animal organ formation (GO:0003156)
